# lncRSPH9-4

Organism: Homo sapiens
Source: LncTarD

Positively regulated targets (1):
- MMP3 (matrix metallopeptidase 3): Bacterial meningitis, ceRNA(miR-17-5p), blood-tumor barrier(-); PMID 34198485
